Disease: uterine disease
Species: Saccharomyces cerevisiae S288C
Database: Alliance of Genome Resources disease annotations
Description: A female reproductive system disease that is located in the uterus.
Identifier: DOID:345
Synonyms: uterine diseases
Parent terms: is a female reproductive system disease
Child terms with annotated genes: endometrial disease (58); cervix disease (41); placenta disease (2); Uterine Neoplasms (81)
Evidence codes: IEA electronic annotation

Associated genes (1):
- EST2 (telomerase reverse transcriptase): marker via orthology, IEA based on TERT (Hsa)

Further genes annotated to more specific terms (84):
- AAH1 (adenine deaminase)
- BET1 (Bet1p)
- CAK1 (cyclin-dependent protein kinase-activating kinase CAK1)
- CCC2 (Cu(2+)-transporting P-type ATPase CCC2)
- CDC25 (Ras family guanine nucleotide exchange factor CDC25)
- CDC28 (cyclin-dependent serine/threonine-protein kinase CDC28)
- CIN8 (kinesin motor protein CIN8)
- CLB1 (B-type cyclin CLB1)
- CLB2 (B-type cyclin CLB2)
- CLB3 (B-type cyclin CLB3)
- CLB4 (B-type cyclin CLB4)
- CLB5 (B-type cyclin CLB5)
- CLB6 (B-type cyclin CLB6)
- CTS2 (putative chitinase)
- DUN1 (serine/threonine protein kinase DUN1)
- ENO1 (phosphopyruvate hydratase ENO1)
- ENO2 (phosphopyruvate hydratase ENO2)
- ERR1 (phosphopyruvate hydratase ERR1)
- ERR2 (phosphopyruvate hydratase ERR2)
- ERR3 (phosphopyruvate hydratase ERR3)
- FUS3 (mitogen-activated serine/threonine-protein kinase FUS3)
- GTT2 (glutathione transferase GTT2)
- HDA1 (histone deacetylase HDA1)
- HNT2 (bis(5'-adenosyl)-triphosphatase)
- HOS2 (histone deacetylase HOS2)
- HSH155 (U2 snRNP complex subunit HSH155)
- HSH49 (U2 snRNP complex subunit HSH49)
- HUL4 (putative E3 ubiquitin-protein ligase HUL4)
- IPL1 (aurora kinase)
- KSS1 (mitogen-activated serine/threonine-protein kinase KSS1)
- LSB1 (Lsb1p)
- MCD1 (kleisin alpha)
- MCM4 (MCM DNA helicase complex subunit MCM4)
- MEC1 (protein kinase MEC1)
- MET12 (methylenetetrahydrofolate reductase (NAD(P)H) MET12)
- MET13 (methylenetetrahydrofolate reductase (NAD(P)H) MET13)
- MGT1 (methylated-DNA--protein-cysteine methyltransferase)
- MIH1 (putative tyrosine protein phosphatase MIH1)
- MLH1 (mismatch repair ATPase MLH1)
- MLH3 (mismatch repair protein MLH3)
- MRE11 (MRX complex nuclease subunit)
- MRK1 (putative serine/threonine protein kinase MRK1)
- MSH2 (mismatch repair ATPase MSH2)
- MSH3 (mismatch repair protein MSH3)
- MSH6 (mismatch repair ATPase MSH6)
- NAB3 (Nab3p)
- NMA111 (Nma111p)
- NOP14 (snoRNA-binding rRNA-processing protein NOP14)
- NPL3 (mRNA-binding protein NPL3)
- OGG1 (8-oxoguanine glycosylase OGG1)
- PCM1 (phosphoacetylglucosamine mutase PCM1)
- PGM1 (phosphoglucomutase PGM1)
- PGM2 (phosphoglucomutase PGM2)
- PHB1 (prohibitin subunit PHB1)
- PHO8 (alkaline phosphatase PHO8)
- PIN3 (Pin3p)
- PKC1 (protein kinase C)
- POL2 (DNA polymerase epsilon catalytic subunit)
- POL3 (DNA-directed DNA polymerase delta POL3)
- PTP1 (tyrosine protein phosphatase PTP1)
- RAD3 (TFIIH/NER complex ATP-dependent 5'-3' DNA helicase subunit RAD3)
- RAS1 (Ras family GTPase RAS1)
- RAS2 (Ras family GTPase RAS2)
- RIM11 (serine/threonine protein kinase RIM11)
- RNR2 (ribonucleotide-diphosphate reductase subunit RNR2)
- RNR4 (ribonucleotide-diphosphate reductase subunit RNR4)
- RPD3 (histone deacetylase RPD3)
- SCH9 (serine/threonine protein kinase SCH9)
- SFT1 (Sft1p)
- SNT1 (Snt1p)
- SNU114 (U5 snRNP GTPase SNU114)
- SSA1 (Hsp70 family ATPase SSA1)
- SSA2 (Hsp70 family chaperone SSA2)
- SSA3 (Hsp70 family ATPase SSA3)
- SSA4 (Hsp70 family chaperone SSA4)
- STP22 (ubiquitin-binding ESCRT-I subunit protein STP22)
- TDA1 (protein kinase TDA1)
- TEL1 (DNA-binding protein kinase TEL1)
- TEP1 (putative phosphatidylinositol-3,4,5-trisphosphate 3-phosphatase)
- TMA108 (Tma108p)
- TOP2 (DNA topoisomerase 2)
- TRE2 (putative zinc metalloprotease)
- VPS1 (dynamin-like GTPase VPS1)
- VPS70 (putative zinc metalloprotease)
